GOBP_MYELOID_LEUKOCYTE_MIGRATION
Homo sapiens, MSigDB 2026.2.Hs, GO biological process

myeloid leukocyte migration

Exact source: GO:0097529

Members (206):
PIK3CA, CCL4, CXCL5, PECAM1, CXCL17, BSG, MIR146A, PTPRO, DNM1L, TNFAIP6, EMP2, UMOD, TAFA4, C5AR1, CCR7, PERP, EDN3, IRAK4, PDGFD, CD300H, MIR128-1, S100A9, XCL1, MYO1F, S100A8,
PTK2B, SWAP70, MTUS1, EDN2, PLA2G7, MRGPRX2, SLIT2, PF4, EMILIN1, PDE4B, WDR1, CX3CL1, VEGFC, KIT, CD81, TNFSF18, CCL24, CHGA, PDGFB, CCR2, FUT4, DUSP1, BST1, IL6, ANO6,
CCN3, GREM1, STAP1, CORO1C, CCL2, RPS19, NBL1, CCL22, DPP4, SPI1, CCL19, IL23A, CCL1, IL6R, ANXA1, CCL7, P2RX4, CCL8, PPBP, CD200, TNFSF11, CD200R1, EDN1, MPP1, CCL4L2,
MMP2, LGALS3, VEGFA, CD177, VEGFD, VEGFB, PGF, CCL23, MICOS10-NBL1, MAPK3, CCL27, CCL26, EDNRB, CX3CR1, RTN4, MSMP, CCL28, MOSPD2, MAPK1, GPR35, TRPV4, PIP5K1C, CCL5, THBS4, CXCL8,
CREB3, RARRES2, FLT1, CD99, JAM3, TREM1, S100A12, DPEP1, ITGB2, APP, HMGB1, CSF1, PPIB, LGMN, AKIRIN1, NCKAP1L, RIPOR2, SYK, ADAM8, PIK3CG, DDT, SCG2, DAPK2, DEFB124, PLA2G1B,
CD74, IL17RA, PIK3CD, PF4V1, PTGER4, XG, CTSG, C1QBP, DEFB131A, TIRAP, DEFB104B, CXCR2, PPIA, SRP54, CXCL13, CCL21, CXCL6, CMKLR1, PIKFYVE, RAC2, JAGN1, CXCL12, CD47, S100A14, SLAMF8,
MIR24-1, IL17RC, AIF1, CALCA, GP2, S100A7, TREM2, C5, FUT7, GBF1, FPR2, SAA1, THBS1, RAC1, CXCL9, MIF, PLCB1, CCL3, CD300A, MMP14, CCL13, CCL11, TNFRSF11A, IL17A, CXCL3,
PRTN3, SIRPA, LYN, PTK2, C3AR1, DEFB104A, MDK, CXCL10, CCL25, NINJ1, CAMK1D, AZU1, JAML, RIN3, IL34, MCU, TGFB2, CSF1R, ADGRE2, MIR223, CCR1, CXCR1, C5AR2, CCL16, SERPINE1,
CD9, MSTN, CKLF, AGER, P2RY12, CXADR
